# FAM20C

Organism: Homo sapiens
Source: Harmonizome dataset Pathway Commons Protein-Protein Interactions
Set type: interacting protein
Association: protein-protein associations from low-throughput or high-throughput protein-protein interaction data
Measurement: association by data aggregation

family with sequence similarity 20, member C. This gene encodes a member of the family of secreted protein kinases. The encoded protein binds calcium and phosphorylates proteins involved in bone mineralization. Mutations in this gene are associated with the autosomal recessive disorder Raine syndrome. [provided by RefSeq, Apr 2014] (NCBI Entrez Gene Database, 56975)

Genes (8):
PFDN1, PROP1, SIRAL1, SMN2, SUV39H2, TAF1D, TK1, TSC22D1

Link: http://www.ncbi.nlm.nih.gov/gene/56975
